Organism: Homo sapiens
Source: Enrichr library GTEx Aging Signatures 2021
Set type: genes differentially expressed between older and younger samples
Resource: https://gtexportal.org/

Up-regulated or higher (250):
AADACL2, ACER1, ADCYAP1, ADGRD2, ADGRF2P, ADGRF4, ALDH3B2, ALOX12B, ANO1, ANO9, ANXA8, AQP5, ARHGAP40, ARHGEF15, ARSF, ASCL2, ASGR2, ATP10B, B4GALNT3, BARX2, BBOX1, BCAP31P2, BMP7, BPIFC, BSPRY,
C19orf33, C1orf210, C2CD4B, CALML5, CARD18, CASP12, CASP14, CASZ1, CBLC, CCL14, CCL19, CCL21, CCL27, CCSER1, CD207, CD69, CDHR1, CERS3, CHMP4C, CHP2, CLDN3, CLDN5, CLDN8, CLEC1A, CLEC2A,
CMA1, CNGA1, CNTNAP3, COL17A1, COL23A1, CRYBG2, CTSG, CWH43, CXADR, CXCL14, CYP2W1, CYP4F22, DACT2, DAPL1, DAPP1, DEFB1, DIO3OS, DIPK2B, DLL4, DLX5, DSC1, DSC3, DSG1, EDN2, EGLN3,
ELF5, ENTREP1, EPHX3, ESPN, EVPL, EXPH5, FAM110C, FAM153CP, FAM25A, FGFBP1, FLG2, FLT4, FOXN1, FZD10, GDPD2, GGT6, GIMAP8, GJB3, GJB4, GPR12, GPR15, GPR15LG, GRHL2, GSDMA, GUCY2C,
HDC, HLA-DQA1, HLA-DQB1, HLA-DQB1-AS1, HLA-DQB2, HLA-DRB5, HOPX, HS3ST6, IGFL2, IGFL3, IL36G, IL36RN, IL37, INAVA, IRF6, IRX4, IRX6, ITPRID1, IVL, KCNJ18, KLC3, KLK11, KLK8, KPLCE, KPRP,
KRT1, KRT10, KRT14, KRT15, KRT2, KRT5, KRT73, KRT77, KRT78, KRTDAP, LAD1, LARGE2, LCE1A, LCE1B, LCE1C, LCE2B, LGALS7B, LINC01805, LIPK, LMO1, LOC100418723, LOC100505664, LOC101927164, LOC101927189, LOC105374338,
LOC107985075, LOC284930, LOC574538, LORICRIN, LRIT2, LY6D, LY6G6C, LYPD3, MAB21L4, MAL2, MIR205HG, MS4A2, MUCL1, NCCRP1, NOD2, OR2W3, OVOL2, PAK6, PCAT19, PCP4, PGLYRP3, PGLYRP4, PIK3C2G, PKHD1L1, PKP1,
PLA2G2F, PLA2G3, PLA2G4D, PLA2G4E, PLA2G4F, PLCH2, POF1B, POU2F3, PPP1R14C, PSAPL1, PTPRZ1, PYDC1, RAB25, RAET1L, RASGEF1B, RASSF10, RBBP8NL, RDH12, RGS1, RHOV, SACK1B, SACK1C, SCEL, SCGB1D2, SCGB2A2,
SDR16C5, SDR9C7, SERPINA12, SERPINB5, SLC15A1, SLC25A48, SLC39A2, SLC44A5, SLC52A1, SLC5A1, SLCO4A1-AS1, SLURP1, SLURP2, SOX21, SOX21-AS1, SP5, SPINT1-AS1, SPRR2B, SPRR2D, SPRR2E, SPRR2G, SPTSSB, SYT8, TDRD10, TEX101,
TGM5, THEM5, TMEM184A, TMEM213, TMEM40, TMPRSS3, TP53AIP1, TP63, TPPP3, TPSAB1, TPSB2, TPSD1, TRIM29, TTC22, UGT3A2, UNC93A, VANGL2, VIPR1, VSIG10L2, WFDC5, WNT10A, WNT4, WNT7B, ZDHHC11B, ZNF750

Down-regulated or lower (250):
ACTBL2, ADAM12, ADAMTS6, ADM2, AMBN, ANKRD1, ARNT2, ASPHD1, B3GALT2, BCAT1, BEX1, BMPER, C14orf39, C22orf15, CACNG7, CACNG8, CALHM4, CAPSL, CBS, CCL7, CDH2, CHAC1, CHRNA9, CHST2, CIDEC,
CLGN, COL11A1, COL8A1, CST1, CXCL1, CXCL5, CXCL6, DAW1, DKK1, DPEP1, DYNC1LI2-DT, EXOSC10-AS1, FABP9, FBLL1, FBN2, FCRLA, FENDRR, FER1L6, FGF5, FMN2, FN1, FRMPD4, FZD2, GDF5, GJA3,
GLRA2, GPC6, GPR158, GREM1, GRIA1, GSG1, GSTM1, HAPLN1, HHIP, HMGA2, HS3ST3A1, HTR2B, IFNE, IFNWP19, IGF2BP1, IGF2BP2, IGF2BP3, IL13RA2, IL1RAPL2, ITGA4, KCNG1, KCNK2, KRT25, KRT26, KRT28,
KRT33A, KRT33B, KRT34, KRT38, KRT71, KRT81, KRT82, KRT83, KRT85, KRT86, KRT8P14, KRTAP1-1, KRTAP1-3, KRTAP1-5, KRTAP10-1, KRTAP10-10, KRTAP10-11, KRTAP10-12, KRTAP10-2, KRTAP10-3, KRTAP10-4, KRTAP10-5, KRTAP10-6, KRTAP10-7, KRTAP10-8,
KRTAP10-9, KRTAP11-1, KRTAP12-1, KRTAP12-2, KRTAP12-3, KRTAP13-1, KRTAP13-2, KRTAP16-1, KRTAP17-1, KRTAP19-1, KRTAP19-3, KRTAP19-5, KRTAP2-1, KRTAP2-2, KRTAP2-3, KRTAP2-4, KRTAP24-1, KRTAP26-1, KRTAP29-1, KRTAP3-1, KRTAP3-2, KRTAP3-3, KRTAP4-1, KRTAP4-11, KRTAP4-12,
KRTAP4-2, KRTAP4-3, KRTAP4-4, KRTAP4-5, KRTAP4-6, KRTAP4-7, KRTAP4-8, KRTAP4-9, KRTAP5-11, KRTAP5-3, KRTAP5-4, KRTAP5-5, KRTAP5-6, KRTAP5-7, KRTAP7-1, KRTAP8-1, KRTAP9-2, KRTAP9-3, KRTAP9-4, KRTAP9-7, KRTAP9-8, KRTAP9-9, LAMA1, LINC00452, LINC00525,
LINC00578, LINC00968, LINC01085, LINC01111, LINC01204, LINC01291, LINC01963, LINC02015, LNCOG, LOC100130111, LOC100419928, LOC100507477, LOC105374171, LUADT1, LYG2, MANCR, MAP9, MARCHF4, MIR137HG, MIR31HG, MME, MMP1, MMP3, MPP4, MTTP,
MYPN, NECTIN3, NEFH, NETO2, NID2, NOC2LP1, NPY2R-AS1, NQO1, NRCAM, OLAH, OMG, PAPPA2, PCDH18, PEG10, PENK, PF4V1, PKD1P2, PLAC1, PLOD2, POPDC3, PRL, PRR9, PTPRN, PTX3, REG1A,
RN7SL650P, ROS1, RTL9, RXFP1, RXFP2, S100A3, S1PR3, SALL1, SCN8A, SERPINE2, SIX1, SIX4, SLC6A15, SLC7A11, SMIM43, SOHLH2, SOX11, SPOCD1, SPRR3, SPX, SRPX, STEAP1B, SULT1B1, SV2A, SYT14,
TENM3, TFPI2, TGM6, THAP12P3, THBS1, THY1, TM4SF20, TMEM52B, TNFRSF10D, TRIM55, TRPA1, TUBB3, TXNRD1, ULBP1, ULBP3, WNK4, WNT5A, XKR3, YAP1P1, ZFP91P1, ZNF229, ZNF280B, ZNF560, ZNF804A, ZSWIM2

Gene set: GTEx Skin 20-29 vs 70-79
